Elongin complex (ELO)
Homo sapiens, HGNC gene groups

The Elongin complex is a positive regulator of RNA polymerase II and and increases the rate of elongation by suppressing transient pausing along the DNA template. It is composed of a transcriptionally active subunit (A) and two regulatory subunits (B and C). The Elongin BC complex enhances the transcriptional activity of Elongin A.    The Elongin BC complex also acts as an adaptor connecting cullins and SOCS box proteins.    References: PMID:22649776, PMID:25878247, PMID:27863221.

Identifier: HGNC group 1392

Members (4):
ELOC, ELOA, ELOA2, ELOB
